# mitochondrial promoter sequence-specific DNA binding

Organism: Candidozyma auris
Source: Gene Ontology annotations
Aspect: molecular function
Evidence codes: IEA electronic annotation

Binding to a DNA region that controls the transcription of the mitochondrial DNA.

Genes annotated directly (1):
- B9J08_003242: enables, IEA

Identifier: GO:0001018
Parent terms: is a transcription cis-regulatory region binding
